Organism: Homo sapiens
Source: Human Phenotype Ontology gene annotations

Genes with this phenotype in their diseases (2):
- CIROP (ciliated left-right organizer metallopeptidase): visceral heterotaxy 12 (OMIM:619702, 1/21)
- PLXND1 (plexin D1): Common arterial trunk (ORPHA:3384, occasional)

Phenotype: Single coronary artery origin
The presence of a single coronary artery ostium from which both coronary arteries arise.
Identifier: HP:0011640
Parent terms: is a Abnormal coronary artery origin
